Curated Gene Ontology annotations of one organism
Evidence codes: EXP inferred from experiment

extracellular region (cellular component, GO:0005576)
- P0DUC5 (Contryphan Co838/Co854): located in, EXP PMID:28400262

Organism: Conus coronatus
